Curated Gene Ontology annotations of one organism
Evidence codes: IDA direct assay; ISS sequence or structural similarity

cytoplasm (cellular component, GO:0005737)
- CRYM (Ketimine reductase mu-crystallin): located in, ISS

delta1-piperideine-2-carboxylate reductase activity (molecular function, GO:0047125)
- CRYM: enables, ISS

ornithine cyclodeaminase activity (molecular function, GO:0008473)
- CRYM: NOT enables, IDA PMID:1384048

Organism: Macropus fuliginosus
